Organism: Homo sapiens
Source: Harmonizome dataset GO Biological Process Annotations 2023
Set type: biological process
Association: gene-biological process associations from curated gene annotations
Measurement: association by literature curation

Genes (13):
BABAM2, BRCA1, BARD1, WAC, RING1, RAG1, BRCA2, RNF40, UHRF1, RNF20, RNF2, DEPDC1B, RAD51

Set: histone monoubiquitination
The modification of histones by addition of a single ubiquitin group. (Gene Ontology, GO_0010390)
Link: http://amigo.geneontology.org/amigo/term/GO_0010390
